# RIG-1 like receptor signaling (M68)

Organism: Homo sapiens
Source: Blood transcription modules (Li and others, 2014)

Genes (10):
- CXCL10 (C-X-C motif chemokine ligand 10)
- ISG15 (ISG15 ubiquitin like modifier)
- DHX58 (DExH-box helicase 58)
- IFIH1 (interferon induced with helicase C domain 1)
- TRIM25 (tripartite motif containing 25)
- TNF (tumor necrosis factor)
- RIGI (RNA sensor RIG-I)
- CXCL8 (C-X-C motif chemokine ligand 8)
- IRF7 (interferon regulatory factor 7)
- NFKBIA (NFKB inhibitor alpha)
